Transcription factor: Zfp160 (zinc finger protein 160)
Species: Mus musculus
Database: DoRothEA, low-confidence levels D and E
Confidence scale: A (highest, curated) to E (lowest, predicted from motifs or co-expression)

Confidence E, negative mode of regulation (1):
Tlr4

Confidence E, positive mode of regulation (228):
3110040N11Rik, Abcd4, Abraxas1, Acer2, Afdn, Agbl2, Ago4, Ankar, Ankfy1, Ankhd1, Ankrd10, Arglu1, Arhgap17, Arhgap29, Arhgef7, Asb14, Atg12, Atg14, Atxn2, Atxn3, Avl9, AW554918, Baz2b, Bbs4, Braf,
Brwd1, Carf, Ccnt2, Cdk17, Cep290, Cep44, Cep95, Cfap69, Cflar, Chic1, Clcn6, Cnot2, Coa5, Cramp1, Crbn, Csad, Ctdspl2, Dcaf5, Dcun1d4, Ddx17, Ddx39b, Ddx47, Dele1, Det1, Dhx58,
Dmtf1, Dmtf1l, Dnaaf9, Dock5, Elf2, Endog, Epm2aip1, Ercc3, Erich1, Fam228b, Fam76b, Fbxl20, Fmr1, Fnbp4, Foxj3, Frs3, Gabpb2, Gatad1, Gatad2b, Gpcpd1, Hmbox1, Hnrnpdl, Hnrnph3, Hycc2, Ice2,
Inca1, Intu, Iqcc, Itsn2, Kansl3, Katnbl1, Kdm3a, Keap1, Kmt2e, L3mbtl1, Las1l, Lca5l, Lmbr1l, Lrch3, Lrig2, Lrp2bp, Lrrc37a, Luc7l3, Map3k3, Maskbp3, Mau2, Mbtd1, Mcm9, Mdh2, Mdm4,
Mettl16, Mon2, Mrrf, Mtf2, Mtr, Mycbpap, N4bp2l1, N4bp2l2, Napb, Nktr, Nphp3, Nr2c1, Nr2c2, Nrbp2, Numb, Odf2l, Oga, Ogg1, Pabir3, Pan3, Parp6, Pde8a, Peak1, Phc3, Phf3,
Phip, Pias2, Pigg, Plekhh2, Pnisr, Pofut2, Pogz, Poli, Polk, Ppfibp1, Prmt7, Prpf39, Prr3, Ptcd3, Rabl2, Rapgef5, Rasa2, Rbm43, Rbm5, Rbm6, Rbms2, Rbpj, Rimklb, Rlf, Rnpc3,
Rpain, Rufy2, Rufy3, Sac3d1, Sec61a2, Senp5, Senp6, Senp7, Setd5, Sfi1, Sin3b, Slc24a1, Slc25a27, Slc25a29, Slc61a1, Snhg4, Spag8, Spata6l, Spef2, Srrm1, Srsf5, Ss18l1, Stat6, Strada, Sun1,
Taf1, Tbc1d2b, Tbrg1, Tctn1, Thoc1, Tmco6, Tmem116, Trim52, Trmt10b, Ttc14, Ttc17, Tubb4b, Tube1, Tut4, U2af1, Uaca, Ubr2, Usp48, Usp49, Vezt, Wdpcp, Wdr33, Wdr37, Wsb1, Zbtb25,
Zc3h6, Zc3hav1l, Zcchc8, Zdhhc17, Zfp169, Zfp182, Zfp280c, Zfp280d, Zfp292, Zfp382, Zfp383, Zfp397, Zfp451, Zfp512, Zfp606, Zfp61, Zfp638, Zfp655, Zfp791, Zfp961, Zfy1, Zfy2, Zkscan16, Zkscan17, Zkscan8,
Zmym2, Zmym5, Zscan26
